# Inhibition of voltage gated Ca2+ channels via Gbeta/gamma subunits

Organism: Homo sapiens
Source: Harmonizome dataset Reactome Pathways
Set type: pathway
Association: protein-pathway associations from curated pathways
Measurement: association by literature curation

Genes (25):
GABBR1, GABBR2, GNB1, GNB2, GNB3, GNG10, GNG12, GNG2, GNG3, GNG4, GNG5, GNG7, GNG8, GNGT1, GNGT2, KCNJ10, KCNJ12, KCNJ15, KCNJ16, KCNJ2, KCNJ3, KCNJ4, KCNJ5, KCNJ6, KCNJ9

Link: http://www.reactome.org/PathwayBrowser/#/R-HSA-997272
